alpha thalassemia-X-linked intellectual disability syndrome
Danio rerio, Alliance of Genome Resources disease annotations

A syndrome characterized by a variable phenotype including distinctive craniofacial features, genital anomalies, hypotonia, and mild-to-profound developmental delay or intellectual disability, and alpha thalassemia that has material basis in mutation in the ATRX gene on Xq21.

Identifier: DOID:0110030
Synonyms: alpha-thalassemia/intellectual disability syndrome; alpha-thalassemia-mental retardation syndrome, nondeletion type; alpha-thalassemia mental retardation syndrome, non deletion type, X-linked; alpha-thalassemia-mental retardation syndrome, nondeletion type, X-linked; alpha-thalassemia-mental retardation, X-linked; Alpha-thalassemia X-linked mental retardation syndrome
Parent terms: is a X-linked dominant disease; is a alpha thalassemia; is a syndrome; is a X-Linked Intellectual Developmental Disorders
Evidence codes: IC inferred by curator; IEA electronic annotation

Associated genes (1):
- atrx (ATRX chromatin remodeler): implicated, IC (zdf36) PMID:30970016 | implicated via orthology, IEA based on ATRX (Hsa), Atrx (Mmu)
